ZFP42 (ZFP42 zinc finger protein)
Homo sapiens, ChEA3 tissue library, fibroblast

Content: genes co-expressed with the factor in samples of this tissue

Co-expressed genes (300):
AIF1L, SALL2, LIN28A, CXADR, VRTN, CRIP3, LIN28B, MYCN, SINHCAF, AP1M2, TMEM125, F11R, ESRP1, CD24, CAMKV, TUNAR, CECR2, CCDC88C, MAL2, LCK, PHC1, USP44, KDF1, SEPHS1, N4BP3,
SALL4, TUBB2B, BNIP3P9, GABRB3, POLR3G, CBX2, FGFR2, CRIPTO, STK26, JARID2, GRID2, KCNQ2, GLDC, TC2N, SNRPN, TRIM71, PRSS45P, DENND1C, RCOR2, NKAIN1, ADD2, PIM2, RIMS4, EPHA1, SYT6,
TENT5B, PRKCQ, IGF2BP1, KIF21B, CBLC, CNMD, IQGAP2, YBX2, TAFA4, PLA2G3, L1TD1, P2RY1, GCNT2, BEND4, KLKB1, VASH2, FAM169A, SCG3, PROM1, MAP7, AASS, CHST4, SLC7A3, CGNL1, TRIM24,
LRRN1, CLDN6, COBL, IGSF21, SORL1, UGP2, CRABP1, NMRK2, KCNK5, RAB11FIP4, GPRIN2, TDRP, VWDE, UGT3A2, CACNA1B, FGFBP3, UNC13A, CCNB1IP1, KLHDC7A, PDZD4, TMEM151B, RCC2, JPH1, CLDN7, SEMA6A,
TERF1, ARID3B, IGDCC3, TTC9, ZIC2, NLGN4X, ENTREP1, PRSS8, NLN, SPINT1, IL17RD, ZSCAN10, RBM47, PNMA3, CHD7, LARGE2, FHIP1A, RP11-255H23.2, PALD1, TET1, GRIK5, HOOK1, ADGRV1, APELA, PLEKHG4B,
EPCAM, RP11-554D14.2, PROKR1, HTR7, PHF21B, CDH1, CGN, TSTD1, CDH3, C13orf42, KLHL23, WNK2, SOX13, PCDH1, FHDC1, KDM6A, VANGL2, WSCD1, DUSP16, ZDHHC22, PTPRZ1, CALB1, IGF2BP3, ACVR2B, STRBP,
GALNT17, PRDM14, DAZL, ANO9, HMGCR, RIMS3, EPHX3, MBTD1, KDR, FZD3, RP5-862P8.2, HMGB3, HSD11B2, NKX1-2, TNFRSF8, HCN4, JADE1, IGSF9B, KIRREL2, SPTBN2, ACTN3, NANOG, ALPL, ZNF732, CARD11,
ARFGEF3, CORO2A, LHFPL4, LRATD2, GRB7, CACNG5, DSG2, NECTIN1, PRKX, FGFR4, HSP90AB1, SBK1, COL26A1, PSIP1, LSR, AFDN, ADRA2B, LLGL2, SMPDL3B, ZIC3, KDM1A, RP11-547M24.1, SIT1, RASL11B, WNK3,
FNBP1L, PDE7A, CRMP1, GLS2, CRYBG2, PROKR2, IGLON5, EPB41L4B, MT1H, MFSD6L, DNMT3B, SLC16A1, PPP1R16B, NR6A1, PRSS50, HTR2C, TJP3, GPR19, NUDT10, CYP2S1, RNF44, NASP, SET, MYO5C, CDK18,
NLRP2, GPC4, INPP5F, FABP6, AQP4, MAT1A, POU2F1, MDN1, JPH3, PAK1, PODXL, PAIP2B, ZNF525, MEX3A, ZNF204P, GH2, LRRC61, PALM3, AC018641.7, PROK2, SEMA4D, GDPD2, NIPSNAP1, ADCY2, SMARCC1,
DGKK, KRTCAP3, CUX2, PRKCG, NELL2, JMJD1C, NPM1, FOXD3, NBEAL2, CRYGEP, PAICS, DSC2, GRK3, RPL39L, ZNF678, EPB41, ESRP2, ARHGAP4, CACNA2D2, ZNF423, CENPV, DEPDC1B, DCP2, RAB17, NSUN7,
CNTNAP2, RESF1, IGSF9, GULP1, CDX4, SPTSSB, PHC1P1, FRAT2, ARHGAP45, OTX2, PLEKHH1, ST6GAL1, NMU, PCDH11X, MSX2P1, CELSR3, ST14, USP9X, COL9A3, ST6GALNAC3, CKMT1A, TAF4B, RP11-554D14.4, ZNF649, CYYR1
